# negative regulation of glycoprotein metabolic process

Organism: Mus musculus
Source: Gene Ontology annotations
Aspect: biological process
Evidence codes: IEA electronic annotation; ISO sequence orthology

Any process that stops, prevents or reduces the frequency, rate or extent of glycoprotein metabolic process.

Genes annotated directly (2):
- Apcs (amyloid P component, serum): involved in, IEA; ISO
- Ptx3 (pentraxin related gene): involved in, IEA; ISO

Further genes annotated to more specific terms (17):
Mgat4d Gdpd5 Slc2a10 Acot8 Abca7 Jak3 Cst3 Mesd Mest Itm2c Aatf Itm2a Adam10 Ago2 Itm2b Hbegf Bace2

Identifier: GO:1903019
Synonyms: down regulation of glycoprotein metabolic process; down regulation of glycoprotein metabolism; down-regulation of glycoprotein metabolic process; down-regulation of glycoprotein metabolism; downregulation of glycoprotein metabolic process; downregulation of glycoprotein metabolism
Parent terms: is a negative regulation of protein metabolic process; is a regulation of glycoprotein metabolic process
Regulates: negatively regulates glycoprotein metabolic process
Child terms with annotated genes: negative regulation of glycoprotein biosynthetic process (16); negative regulation by host of viral glycoprotein metabolic process (2); negative regulation of elastin catabolic process (1)
